B cell receptor signaling pathway
Rattus norvegicus, Rat Genome Database Pathway Ontology annotations

Antigen recognition by B cell receptors initiates signaling cascades that activate the expression of genes whose products are important for B cell functional responses.

Identifier: PW:0000822
Parent terms: is a signaling pathway in the adaptive immune response; part of humoral immunity pathway
Evidence codes: IEA electronic annotation

Genes annotated directly: IEA from KEGG (74):
Akt1, Akt2, Akt3, Bcl10, Blnk, Btk, Card11, Cd19, Cd22, Cd72, Cd79a, Cd79b, Cd81, Chp1, Chp1l1, Chp2, Chuk, Cr2, Dapp1, Fcgr2b, Fos, Grb2, Gsk3b, Hras, Ikbkb,
Ikbkg, Inpp5d, Jun, Kras, Lilrb2, LOC120102456, Lyn, Malt1, Map2k1, Map2k2, Mapk1, Mapk3, Nfat5, Nfatc2, Nfatc3, Nfatc4, Nfkb1, Nfkbia, Nfkbib, Nfkbie, Nras, Pik3ap1, Pik3ca, Pik3cb, Pik3cd,
Pik3r1, Pik3r2, Pik3r3, Pik3r5, Plcg2, Ppp3ca, Ppp3cb, Ppp3cc, Ppp3r1, Ppp3r2, Prkcb, Ptpn6, Rac1, Rac2, Raf1, Rasgrp3, Rela, RGD1560225, Sos1, Sos2, Syk, Vav1, Vav2, Vav3
